# 16479017-Table1

Organism: Homo sapiens
Source: Harmonizome dataset GeneSigDB Published Gene Signatures
Set type: PubMedID
Association: gene-PubMedID associations by PubMedID of publication reporting gene signature
Measurement: association by data aggregation

Genes (59):
- RAPGEF3 (Rap guanine nucleotide exchange factor 3)
- GNRHR (gonadotropin releasing hormone receptor)
- B4GALT6 (beta-1,4-galactosyltransferase 6)
- BCAT1 (branched chain amino acid transaminase 1)
- FSTL1 (follistatin like 1)
- HLA-DRB5 (major histocompatibility complex, class II, DR beta 5)
- MT3 (metallothionein 3)
- STAT1 (signal transducer and activator of transcription 1)
- AKAP9 (A-kinase anchoring protein 9)
- RAN (RAN, member RAS oncogene family)
- ZNF23 (zinc finger protein 23)
- HAGH (hydroxyacylglutathione hydrolase)
- CCT6A (chaperonin containing TCP1 subunit 6A)
- UCP1 (uncoupling protein 1)
- E2F5 (E2F transcription factor 5)
- RAB10 (RAB10, member RAS oncogene family)
- RASD1 (ras related dexamethasone induced 1)
- PSAT1 (phosphoserine aminotransferase 1)
- KLF9 (KLF transcription factor 9)
- NPEPPS (aminopeptidase puromycin sensitive)
- TP53BP1 (tumor protein p53 binding protein 1)
- RBP1 (retinol binding protein 1)
- KLK6 (kallikrein related peptidase 6)
- MAN1A1 (mannosidase alpha class 1A member 1)
- HMGCS1 (3-hydroxy-3-methylglutaryl-CoA synthase 1)
- H4C8 (H4 clustered histone 8)
- MPZL2 (myelin protein zero like 2)
- EVI5 (ecotropic viral integration site 5)
- GPX4 (glutathione peroxidase 4)
- RAMP2 (receptor activity modifying protein 2)
- PAM (peptidylglycine alpha-amidating monooxygenase)
- IDI1 (isopentenyl-diphosphate delta isomerase 1)
- CPXM2 (carboxypeptidase X, M14 family member 2)
- ECEL1 (endothelin converting enzyme like 1)
- GOPC (golgi associated PDZ and coiled-coil motif containing)
- SHROOM3 (shroom family member 3)
- CYP51A1 (cytochrome P450 family 51 subfamily A member 1)
- PLP1 (proteolipid protein 1)
- TSPAN7 (tetraspanin 7)
- REXO4 (RNA exonuclease 4)
- ANP32A (acidic nuclear phosphoprotein 32 family member A)
- KMT2A (lysine methyltransferase 2A)
- FOS (Fos proto-oncogene, AP-1 transcription factor subunit)
- GBP6 (guanylate binding protein family member 6)
- TMPO (thymopoietin)
- EGR1 (early growth response 1)
- HIPK3 (homeodomain interacting protein kinase 3)
- DUSP1 (dual specificity phosphatase 1)
- TNRC6A (trinucleotide repeat containing adaptor 6A)
- ALOX12P2 (arachidonate 12-lipoxygenase pseudogene 2)
- EFR3A (EFR3 homolog A)
- SPON1 (spondin 1)
- PCSK2 (proprotein convertase subtilisin/kexin type 2)
- EGR2 (early growth response 2)
- GNB4 (G protein subunit beta 4)
- COPB2 (coat protein complex I subunit beta 2)
- ALOX15 (arachidonate 15-lipoxygenase)
- RIMS2 (regulating synaptic membrane exocytosis 2)
- GBP7 (guanylate binding protein 7)

Study: PMID:16479017
Link: http://genesigdb.org/genesigdb/signaturedetail.jsp?signatureId=16479017-Table1
